GO0045182 translation regulator activity
Homo sapiens, miEAA, miRWalk GO mature

microRNAs (37):
hsa-miR-1296-5p, hsa-miR-331-3p, hsa-let-7f-5p, hsa-miR-877-3p, hsa-miR-328-3p, hsa-miR-423-5p, hsa-miR-378a-3p, hsa-miR-1229-3p, hsa-miR-106b-5p, hsa-let-7b-5p, hsa-miR-484, hsa-miR-335-5p, hsa-miR-18a-5p, hsa-miR-149-5p, hsa-miR-196a-5p, hsa-miR-320a-3p, hsa-miR-877-5p, hsa-let-7e-5p, hsa-miR-615-3p, hsa-miR-92b-3p, hsa-miR-92a-3p, hsa-miR-25-3p, hsa-miR-186-5p, hsa-miR-10a-5p, hsa-miR-342-3p,
hsa-miR-99b-5p, hsa-miR-10b-5p, hsa-miR-98-5p, hsa-miR-181d-5p, hsa-miR-744-5p, hsa-miR-935, hsa-miR-125a-3p, hsa-miR-34a-5p, hsa-miR-766-3p, hsa-let-7g, hsa-let-7g-5p, hsa-let-7d-5p
